# LN18 (part 2 of 2)

Organism: Homo sapiens
Source: Harmonizome dataset BioGPS Cell Line Gene Expression Profiles
Set type: cell line
Association: gene-cell line associations by differential expression of gene across cell lines
Measurement: gene expression by microarray

Human brain, cerebrum; right temporal lobe, glioblastoma; glioma; grade IV cell line; established from a 65 years old white male. (BRENDA Tissue and Enzyme Source Ontology, BTO_0002005)

Low expression, continued:
SIPA1L3, PPEF1, RGS7, SIT1, NR0B2, BRINP3, CFAP68, PDIA2, CCL23, TRAK1, CEACAM6, NOP14-AS1, S100A8, PLP1, DMRT1, TBX6, GRIK4, IFI27, DCN, TGM1, QTGAL, GPR143, TEX11, USP49, CYP2A13,
COL16A1, OR12D2, CRYGB, CLCF1, RBMY2FP, CD160, TNP2, KRT20, MAPK8IP3, SIRPG, FABP1, PSG5, PCDHB1, FES, AOX1, TRDV3, SLC44A1, TEX10, SCEL, RS1, RUNDC3B, EPHB6, LILRA4, CNGA3, ATF7IP2,
MAPKAPK2, KIR3DS1, DKFZP434C153, PTTG1, SOD3, LILRB3, SERPINB13, CCL25, DMP1, EIF5B, FOXJ2, LHX2, ALDH3B2, NLRP3, MS4A6A, SLC25A31, CNN1, ZNF80, DCAF1, COMMD3, EPHA3, MS4A5, HCP5, SNTG2, KCTD14,
DDX6, LIMK1, PPFIBP1, EPB41L1, GTPBP10, GPRC5B, SCRT1, ARHGAP25, SPON2, CHRD, PCYT1B, PIGA, KRT17, MYT1, SLFN12, CDH7, PPP6R1, IL1RN, MGC12488, FNDC8, LOC100130331, BRIP1, OAZ3, PPP1R16B, CSRNP3,
STX11, HYAL4, MCM3, DHX34, GP6, FMO3, S100B, MT1M, CRISP1, BCAN, GCNT1, ADAMTSL2, IL20RA, SEC22A, KRT4, KRT37, KIF25-AS1, RPGR, ZRSR2, GPR85, WNT10B, VANGL1, EYA3, SPATA31C2, FAM149A,
DSC1, SELE, KLRC3, POF1B, NLGN1, ANGPTL3, PTK6, HSPB3, RAVER2, IL37, NFKBIB, ASIC3, S100G, CCDC9, HLA-DRB4, POU6F2, SI, MROH9, TRIOBP, PLEKHO1, ZPR1P1, OLFM4, RAB9A, KCNE1, GKN1,
OVOL2, CEP162, SLC22A6, IL18R1, LILRA2, HLA-DQB2, TNS1, CRISP3, SERPING1, SMIM14, ABI3BP, DBI, EVI2B, C1orf116, MTSS2, KCNE2, ARHGEF11, PCBD1, MYOZ2, GDPD2, PAK3, PKP1, AGPAT2, PDZK1IP1, SLC19A3,
TTLL12, SEC61B, OLFML1, HK3, GPATCH4, BNC1, HPCAL4, ANKRD53, ADCY8, RUFY2, SSX1, TPSD1, TRPV4, CRYGD, NTRK2, LINC00597, ALPL, LRRTM2, RUSC1, CFAP70, SMPX, SUSD5, S1PR1, BCL9, KCNK5,
LAD1, PPP2R3A, TAGLN3, SHB, ABCA12, RPL35A, CDKN2B, FOCAD, DENND5B, GP2, CA7, SLC9A7, GSN-AS1, FGB, VHL, FAIM, GABRE, TROAP, ZAP70, SEPHS1, KRTAP1-1, TNFSF14, SUPT20H, PDPN, TYR,
RNF115, ATXN7L1, MACROH2A2, FMO5, IL17A, LCK, LSM7, NAV3, AQP5, PRDM12, ODF1, SAMD4A, NET1, INS, TTTY2, TRPC4, AGBL3, TGM5, CEACAM1, CCL2, ESR1, LRAT, RBP4, FRS2, THBS2,
GTF2E1, ANXA2P1, GABARAPL3, GK3, SLC2A2, TDRD12, PIK3CG, BAIAP3, PACC1, TCAP, IL21, LTB4R2, EMSY, SEMA3D, NOX1, XRCC2, ST8SIA4, HSPB6, TBX4, CYP27A1, MGST3, ANGPTL7, PCDH8, CDH8, POU3F1,
S100A7, ZNF749, OSBPL3, ENOX1, CACNA1C, ENTREP2, EXOSC1, ESRP2, GGH, HSD17B10, SFRP4, H2BC14, GABRA3, GABRQ, NEFL, ZNF639, SLC7A4, MYO1B, PIWIL1, ANKH, MBL2, STAG3, HSPA4L, ASIP, SERPINA3,
RBBP6, POM121L2, PROX1, SLC17A4, RSU1, PKD2L2, RSAD2, EGOT, GAL3ST4, MRPL13, DLG4, ZNF674, KIT, CRTAM, HTR2B, BARX1, PCDH11Y, MED25, LRP6, SYN1, P2RY10, CTNNA3, KIF5B, CLCA2, CLCA3P,
LILRB2, LARP4B, GRIA1, SLC13A1, TUBBP5, GJB5, ETV7, IL36R, CACNG4, MAU2, SRD5A3, CWH43, PGAM2, ACOXL, PICK1, COLQ, CALCR, ADCY10, TYRO3, NMRK2, GFRA1, GINS1, DCUN1D1, DIRAS2, KIR3DX1,
SOX14, PAK5, KRTAP5-9, NECTIN1, VNN3P, OR3A1, NPAS2, CALY, FBXO4, IRF4, LGR5, SCN4A, OR7A10, C8orf44, TRD, IFNA2, FLT4, PTGIS, MLLT1, ELAVL3, HLA-DQA1, MMP26, DGCR11, VRK2, PGR,
VDAC2, WNT8B, TUB, PPP1R3A, PSG11, LRRTM4, CNTN1, ZNF646, MICAL3, MELK, KCNK3, CADM4, TUBB2B, CTPS1, SCN10A, WAC, SLC1A6, NSUN6, G6PC1, LARGE1, MFAP5, APOA2, NEIL1, ZNF165, DNAH9,
TREML2, NKAIN1, CDKL5, AZGP1, NAT8, TRIM58, PLEKHA8P1, SLC49A3, SCGB1A1, BLK, CRYBA2, ZNF778, HOXC11, SPTLC3, FMOD, TEAD3, SPATA1, SHC3, AQP1, VIL1, NEUROG3, CPA4, DSCAM, ZNF41, DDX11,
SNX29, ACAN, ITPR2, WNT2B, MDM4, ADRA1A, RAB11FIP3, NTRK1, NGF, SLC12A3, BEST1, ZNF669, TUFT1, STAB2, SCN3A, RUBCNL, KCNV2, CLEC1A, ZNF750, CA5BP1, H1-5, RERGL, PMCHL1, MPC2, SRF,
HOXB1, FAM30A, SLC22A3, GBX2, AQP8, SCN3B, SRRM2, LIN7A, SYCP2, PMS2P4, TTC9, OR1E1, CAPN6, MTMR10, ZNF175, PVRIG, CSRNP2, PREX2, DNALI1, GTPBP4, LOC644450, RASIP1, GML, POU5F1B, KRT32,
STAU2, GPR171, NOS1, IGSF6, DPP6, KCNV1, LOC441204, TTC22, BAIAP2L2, PMEPA1, HSPB7, MSMB, DPEP2, TAOK2, PMF1, ZC3H4, TGM4, MST1R, PALMD, GOLGA2P5, SLC22A7, IL21R, GRK1, IL4, DLEC1,
HJURP, AKAP6, RIPK2, HKDC1, H2BC13, ARL5A, TSPAN8, DNAJB5, PLK3, FOXJ1, RPL7, PWAR5, ZNF471, DOK1, DOHH, PEX26, EIF1AX, BTNL3, IQCE, RFPL1S, STEAP4, PRORP, SNCAIP, PSG4, TLL1,
CD58, CFLAR, TICAM1, GUCA1A, CHRNA10, MXRA5, PCDHA10, NCAPG, TOX3, RAB30, AKAP3, H3-4, CCT8, REG3A, CSDE1, PPY2P, TSR2, TUBB2A, PF4V1, TMEM74B, FOXC2, ITGA9, MAPRE3, FMO6P, S1PR5,
GCG, GNAQ, C3orf36, LIME1, FCRL2, ST8SIA2, RPS15, CYP7B1, STMN1, MORN1, MDFIC, NRAP, ANO2, LOC441601, PSMD14, NIPA2, CORIN, PLA1A, ADGRE2, STAB1, ATXN2L, RPE65, UST, DNM3, KRT16,
CD6, HNF4G, ZFP36L2, IGF1, TUBB1, BRDT, RTN1, ACTC1, SCNN1D, DSTYK, AVPR1A, MYCN, MMP25, POU6F1, BCAS1, CHIT1, VWA1, UGT2A3, MAP3K14, KLRC4, COX7A2, CLDN18, CT62, LECT2, CYLC1,
GP5, MYH13, DCAKD, PRPS1L1, MDM2, SNRPF, LOC220077, PRKG1, ZNF770, MCF2L2, ZNF813, SLC25A21, HHEX, GLRA3, IBA57, GAD2, ANGPTL4, VRTN, CDC45, CRISP2, ZNF384, IGLV2-23, BANK1, KCNJ13, PGK2,
BBOX1, CACNG2, CLUL1, MARCHF3, ARMC6, TOE1, COX7A1, GIMAP4, LRRC19, ADGRB3, EPHA7, FGF20, CES1P1, EPPK1, GPR3, NUDT7, ABCC6, SACS, EPB41L5, RBM15, ZNF442, GRIK2, RPRD2, ACTN2, MCM4,
FUT7, COL9A3, SYCE1L, EFS, ATP6V0A4, GTSE1, PNPLA3, GPX7, SLAMF7, SHANK1, CACNA1S, BST1, AFP, AGTR2, SLC5A4, TCHH, COBL, LINC00472, SAMSN1, SMYD3, CYP19A1, FOXM1, KLK12, TRAT1, ATAD5,
EFNA2, FGF3, RNLS, H2AP, PLA2G1B, PPFIA2, MED27, ZNF432, GRIA3, IFNA6, SPDL1, MYBL2, SCAF8, HPGDS, TSPAN2, ARHGEF16, SVIL, CFAP44, MEX3D, MLLT10, TYROBP, TRDN, TGFB3, CDCA3, OPA3,
CLEC7A, TRIM29, ABCA8, CBLC, CEP135, ING1, CKS1B, GVINP1, PASK, CYSLTR1, ITGB2, LOC730101, IPPK, FGF4, SPINT3, GABRP, DOK2, TRIM17, MYB, VNN1, ITGB6, BDKRB1, EDDM3B, GTPBP8, TMC5,
ZNF672, EFHC2, SPINK1, GINS4, KRT13, HLA-DMB, MYT1L, NCF2, PYGO1, PSMD11, LMO3, TMEM100, MGAT3, CSN1S1, ATP1B4, EPHA5, P2RY13, LY86, WDR62, SLC4A1, FOXO4, PLCL2, B9D2, IL2, TRPC6,
IMPG2, ADRA2C, MMRN1, FOLH1B, MCF2L, SERPINF1, MRPL15, GABRB3, CYP4F12, LOC100294145, KCNN4, PTTG3P, CEP295, CABP1, SLC18A1, NDUFA8, IRAK3, LIG4, OTULINL, RBM25, PCDHGA11, JCHAIN, SSTR3, CDC123, CACNA2D2,
PNPLA4, PMVK, MTUS2, SOX15, ARVCF, CYP4B1, ADNP2, QSER1, RIPOR2, IL17B, FGF18, ECEL1, TFRC, MAGIX, RAD21L1, UXS1, TCP10L3, OPRD1, DSC3, CXCL11, ZNF106, CCNK, GRM7, PAOX, MAG,
CCL4, SPRY2, SOX5, REEP2, SMAD5-AS1, DSN1, PRG4, CRYBG2, REX1BD, C4BPB, TPBG, RBBP7, MS4A4A, ZNF804A, LILRA3, CCDC93, PKNOX1, MEF2D, POLR3G, ELOA2, NOL12, ANXA10, PITPNC1, IPO5, IFNA5,
CDKL3, PTH, PRKAG2, TBX1, TRPC5, DEF8, TRMO, MEP1B, DNAH17, MIR600HG, SSX5, GSG1, CYP2R1, TEX13A, FCER2, FCAR, ADCY2, IGF2-AS, HBBP1, LOC100127972, FBXW4P1, LOC100507630, MN1, S1PR2, SMS,
HTR2A, TTTY14, SLC35F5, SERGEF, ATP6V1B1, KIRREL1, CXCR4, PDE6H, TEF, HAT1, KIF22, ADGRV1, TAAR3P, H3C8, ARHGEF10L, EIF4E2, EPYC, VGLL3, VWA7, CD79A, CLIC5, OR10H2, PBOV1, KIF13A, COCH,
APEX1, RAP2B, NUP62, LRRN3, MYL1, MSLN, RHCG, LOC51145, HIC1, TRAF3IP3, VPREB1, RCC1, SIM2, GPKOW, ABCA4, KCNC1, IL1RAPL2, CLEC2D, KLHDC8A, CALML5, TRPV6, GALNT8, ARR3, PDE4B, NCS1,
PRSS21, ZFPM2, STAP1, ACSL6, SRD5A2, HEY2, BTG3, APEX2, ALX1, SLC5A1, CSTB, FLG, GFAP, LSG1, HSD3B1, ZNF562, EIF4EBP2, PRPF40A, ELOVL2, GLRA1, CASS4, FKBP4, FBRS, DGCR6L, PPIA,
PSMC3IP, CSF3R, ARHGEF4, CCL17, ADAM2, SNAPC4, ELANE, PLA2R1, AFF3, GPR75, WWP1, NOTCH2NLA, PEX5L, GPC3, CYP2U1, RHOG, SLITRK2, CHRNA9, CENPO, CIZ1, SOX30, TARDBP, PTAFR, JMJD6, PARVB,
FCER1A, CRYBB3, PGCKA1, OR1D2, CACNG5, EXO5, TUBB, NEUROG2, MAP4K4, TAS2R8, VGLL1, SLC6A20, IQCC, DNTT, MRPL23, ZSWIM8, TUBA8, ASCL2, SCN8A, PPP1R1A, H2BC11, IPO9, IMPG1, CDC25A, TSKS,
MRTFA, KCNK15, MPZL1, KCNQ2, RRM2, AHSG, IFT22, POU3F2, SULT1B1, COL4A4, COBLL1, RAPGEF3, NPY2R, OPCML, LLPH, TERF1, TET3, ANO1, HAO1, HTR1D, CST1, DCLRE1C, PRDX4, TRMT44, NEUROD1,
CA4, RPL23AP53, CHL1, STYK1, SLC19A1, NPR3, TBXA2R, FABP5, SUV39H1, CD72, ANKRD1, CIB2, CACNA1F, THSD7A, CSN2, CYP4F8, IL6R, JPH2, SNX27, KCNA10, CEP152, DOCK9, PPBP, CSRP3, TBCE,
GCM2, SLC12A2, CCNE2, FCGR3B, PTPN21, MYO15A, PLAUR, SERPIND1, AZGP1P1, CYP39A1, USP53, ATP1A1, FZD10, TRIM36, CAV2, ST14, EHF, MYH1, MYO1E, ZSCAN5A, KLKB1, FGF8, PRKX, ALDOAP2, DDN,
PSG1, ZNF117, FAM135A, ZWINT, SLC37A1, ATOH1, RBM12B, CSNK1E, UMOD, FLJ11710, SIGLEC8, MZT2B, HNRNPA3, POLE, KCNK12, KIF24, MYH4, LHX5, MRPL41, PDZK1, CCDC144A, CYP46A1, PFKFB4, IL33, CCN6,
ZNF706, DCLRE1B, LORICRIN, CYP4F3, CEP41, B3GALT1, LAG3, NXPE4, PLCH2, PRCC, BCAM, CEACAM5, MYEF2, GOLGA6A, PTCRA, ATP2A1, CNMD, ITGB8, NUCLEOLIN, MEGF6, PDE1C, RBMXL2, TLX1, GPRASP1, RIBC2,
CYP2J2, CCT3, PHLPP1, GJB3, LILRB1, MEOX2, CATR1, SERPINF2, KRT85, CXCL1, YARS2, RNASE2, AREG, KCNK2, FRMPD1, PSD, NEUROD6, RGCC, GCM1, PDE6G, MYOZ3, AMPD1, STX2, HRC, FAM224A,
CFP, GRAP, TXK, HLF, GSC2, ZNF783, CASQ1, FSHB, SPAG8, ST18, AICDA, NPY, SORBS1, MVB12B, PATJ, MYLK3, CMAHP, APOBEC3F, NANS, DCLK1, ARL14, CABYR, FAM215A, CKM, CDA,
ZBTB10, RAD51AP1, TFG, C5, RABIF, LOC100286895, ALOX15, ROS1, SEMG1, ASGR1, CCL16, LGALS14, TAF15, TIMELESS, KIF14, DUOX1, TH, CDC6, MLC1, FGR, HOXD12, KLRA1P, PRRG2, PSPN, CAVIN3,
GRM5, GPR65, DRD5, ARHGAP44, CTRC, DDA1, CCIN, APOL2, TNIP3, ZNF207, TRPM4, MIR622, TPPP3, MEG3, KCNE5, KHDRBS2, OMP, CEBPE, RFX1, IL3, PCDHA3, MACF1, CDK18, SLC12A5, ACTA1,
CA10, PGGHG, ANKRD36BP2, HIP1R, H2AZ1, ADAMTSL3, UBL3, ADGB, SLC8A2, SETD1A, MUC5B, KIAA0319, RASGRP3, MUC4, CROCCP3, IKZF3, ZNF157, UPK3B, ALOXE3, SEMA6B, FGFR3, KRT2, MAN1A2, ATP6V0E1, PDYN,
MMP10, KIR2DS2, NPR1, APOLD1, HOXD3, H2AJ, PPP3CC, TRMT1, SLC4A10, SQLE, EPHA1, C1QTNF3, AJAP1, NEBL, TRIM10, TIGAR, ADAM8, MYO1A, SF3B4, PON3, CORO7, C9, ATF5, STAM, SLC17A2,
BRS3, KCNH1, CCDC40, CLDN7, KCNJ12, GPR161, SPTBN5, MSI1, LRRK1, CFAP20, RBM3, CLN8, RNASE4, HOXB8, HEPH, GSTA3, DMD, TAC1, GDAP1L1, GABBR1, LUZP1, GASK1B, NOVA2, METTL13, CRYBB2P1,
PRAMEF11, ME1, FKSG49, GDF5, KCND2, GGTLC2, GNA14, SLC19A4P, UNC13A, DHDDS, TMEM185B, LCE2B, SP3P, CD36, ANGPT2, OLIG2, NRXN2, SNHG3, CALCA, LRRC2, AMN, ADH1B, AKR1D1, ETNPPL, PRM2,
YAF2, DLGAP4, RPS28, F13B, POLA1, KCNA5, SLC6A3, PRDM8, MAP1LC3C, MSTN, TRIM9, NUP205, TAF7L, NOL8, SOX17, ALOX5, AFDN, KRT9, USP5, NRF1, KHDC1L, TMEM176B, GRB14, DOCK6, PCP4,
WHRN, ZNF214, OR1A2, MED31, FANCI, UNC5C, P2RX3, TPH1, GARNL3, GAS2, MEFV, HRH3, TARP, FAT2, SLITRK3, FZD5, TP73, PCDHA9, STATH, L3MBTL1, SPDEF, TBCD, NTRK3, HTR7P1, CDR1,
RGS13, ELAVL1, GNRH1, IFNA1, HS3ST1, CDHR2, MUC1, TFDP3, IQCH, SPOCK3, KATNA1, ADAM7, RIMS2, MGC4859, ZFP2, TASL, HMGN5, NME1, GP1BB, URM1, PLCH1, TMEM255A, GP1BA, USP29, SPC25,
CDKN2D, RAB8A, KCNK7, UTP25, ATR, IL9, HPCA, ANKRD36B, ADORA3, PRKY, LOC646934, SRGAP2, KRTAP4-7, POLH, NTS, H4C6, SYCP1, OR7E87P, CCNE1, RARS2, HPR, P2RX2, APOF, WFDC1, CR1,
CENPF, CDHR1, BTK, CDKL2, FPR2, C1orf115, TRHDE, ZBTB39, NME5, RANBP3, KRTAP1-3, PTHLH, ZNF81, DACT1, SLA, LRP1, FEN1, NAAA, OR2H2, SYTL2, H3C7, CCL20, QPCT, GRIK1, ZNF85,
RPRM, MUC3A, MEF2C, EBF2, MUC3B, PADI1, CCZ1, RLN1, RAB9BP1, H2BC3, MYL3, MAGEC3, SUZ12P1, RPL37A, CPEB3, KRT33B, ENOSF1, MTTP, FLVCR2, OCM2, ZSCAN26, ALDOB, CYP7A1, SLC6A14, DDX31,
IFT122, JAK2, KCNJ10, F2, COMMD4, KNTC1, CLDN8, GRM8, CD40, REPS2, ASF1B, CERS4, HTATIP2, MPIG6B, SCN7A, LOC100127886, ERCC6L, EN1, PDE3A, LMX1B, DKKL1, UCK2, HCFC1, FAM168B, ETS2,
MMP12, IKZF2, GPR22, OR5I1, CTAGE11P, HDC, AAMDC, EPO, ZNF185, PUM3, RAI1, IKZF4, TRPC2, KIF20B, RND1, HMGA1, FGL2, KLHL41, STK32B, MMP19, TRAC, DPEP1, NEMP1, SKI, PELP1,
KIF1A, OMD, AFAP1, GNAT3, C11orf21, COL15A1, MAPK8IP2, PTPRH, HAPLN2, EDA, ENTPD7, TRPS1, GALNT12, SPAG11B, RAD54L2, PDC, SPINT1, SPEG, CACNG3, NFIX, DUX1, EEIG1, CEP112, CNOT9, THAP4,
TEAD4, BMI1, TNNC2, POLR1HASP, PKP2, SPATA6, KCNQ4, DNASE1L3, TMSB4Y, LGALS13, SYT1, PMEL, ATP5MC1, LEP, ZNF155, LHX6, UGT2B4, SLC12A4, NTF3, MPPED2, MLANA, CLUH, MAP3K7CL, CD5L, CERNA1,
ATAD2, RPS11, EVI2A, HDLBP, JUND, DTX2, PRND, ZNF407, B3GNT3, ALDH1A3, SLC10A1, NT5DC3, GAB1, HCG9, LMCD1, USP13, C8B, DBNDD1, LZTS1, MPZL2, REPS1, SLC30A10, ECHDC3, ADAM18, KCNJ16,
FANCA, OR1F2P, ATP12A, SAMD9, BUB1B, RRP1B, INVS, CAPN10, KRT23, KIAA0509, AQP6, VASP, SYT13, ZNF551, RASGRP1, ZNF667, MATN1, MYH15, PRKAR1B, C6orf47, TNFAIP6, CPN1, GPSM2, NPTX1, ALB,
PTPRZ1, NMBR, SREK1IP1, KCNK10, CSNK1G1, SLC13A2, COX16, SLC34A1, SUGCT, IGKV1D-8, NOVA1, ITM2A, CSTF2T, SLC13A4, SLC25A42, TFR2, RIT2, FCF1, POU2AF1, ARL4C, LYPD1, TACR1, R3HDM1, BMP10, ZNF287,
NAT8B, HIRIP3, SCAF4, KCNB1, SEMG2, EGR2, SLC27A6, ALDH8A1, AGFG1, ZFR2, ANKRD2, MTNR1A, H1-0, PPM1H, NFASC, DNAJC28, ART3, CARTPT, ELAC1, HSPA8, ZNF682, HNRNPAB, TEDAR, SLC6A2, GNAO1,
ULBP1, PLCXD1, FABP3, NOP56, PITRM1, MTDH, GNRHR, TP53AIP1, CHRNB3, PRLR, NR4A1, LRP1B, CDC42, PLXNA2, DUOX2, SPRR3, ITGB1BP2, DSTNP2, RNASEH2A, LDHC, TPMT, PRG2, DBF4B, NEFH, EPB41L3,
CHST5, PSMA5, PIAS3, CHKA, RIOX1, DES, INSM1, RRP15, ISYNA1, MTHFR, ZNF549, NAT2, NHERF1, MKI67, DKK2, GRIA2, ASMT, MOGAT2, CSF3, CRYBA1, SEC14L2, ROPN1B, MGAT5, CTAGE1, PAPPA,
CLASRP, ALMS1, SERPINA1, VILL, AVIL, LOC257152, KERA, EMCN, PKP4, PARD6B, LRRC31, CST4, ZNF197, HLA-DRA, MDC1, INHBA, HCK, PON1, CDC14A, PLAAT2, NUCKS1, TAS2R13, SMC4, SORCS3, HSPA6,
ATP6V1H, GDF9, MRPS35, UMPS, TFAP4, LGI1, TRAF6, CALB1, SMAD9, RNF144A, TRAF3IP2, HTN1, STAMBPL1, CCHCR1, CYP2C9, APOE, ZNF609, WAS, LGALS2, BAIAP2, ZWILCH, ABCG5, GOLM1, NFATC4, CYP11B1,
DCAF13, ASPN, MMP27, LIPG, SRSF6, N4BP2L2-IT2, SPAG1, SLC9A2, TES, LGI2, SCNN1B, EDN1, MTNR1B, SCGB1D1, PTGIR, CXCL14, TOMM40, SKA1, VCP, SYK, ORC3, PPP6R3, LMNA, KCNA3, GALR1
